Gene list: negative regulation of protein localization to nucleus (GO:1900181)
Species: Caenorhabditis elegans
Database: WormEnrichr library GO Biological Process AutoRIF Predicted zscore
Set type: genes predicted for the term from their co-expression with genes already linked to it

Genes (200):
adbp-1, agr-1, ags-3, aho-3, apb-1, apd-3, arx-3, arx-6, asd-2, atf-6, B0286.1, bath-38, baz-2, bed-2, bkip-1, C05C8.5, C05E11.3, C06A6.2, C08F1.11, C16H3.3, C17G1.5, C17H11.6, C32D5.7, C33D9.6, C40A11.6,
C44H9.7, C45B11.6, C56E6.2, cash-1, cdgs-1, cec-1, ced-6, ceh-16, ceh-20, ceh-22, ceh-34, ceh-38, ceh-58, cey-1, cfz-2, cki-1, clc-2, clc-5, clc-7, cpg-24, cutl-16, cwn-2, daf-19, dhcr-7, dpy-10,
dpy-27, dsh-1, dsl-6, dyf-7, eat-16, EEED8.2, egl-26, egl-46, ekl-4, elt-3, elt-6, epc-1, ergi-1, exc-4, F13C5.2, F14B4.1, F18A11.2, F20C5.6, F28B4.4, F31C3.6, F35D2.3, F46H5.2, F48E3.2, F48E3.9, F52G3.1,
F52H2.1, F53B3.5, F53C3.3, F54E7.9, F56C11.5, F57A8.1, F57B1.6, F57G12.1, F58H1.5, F59B2.8, fbxb-101, fbxo-11.2, fkb-1, fkb-7, flcn-1, flh-2, fnta-1, gldi-4, goa-1, gtnt-2, ham-2, hmg-1.1, hmr-1, ifa-3, ina-1,
ins-34, irx-1, jamp-1, K01A2.4, K04B12.2, K08E5.5, kal-1, kin-19, let-19, let-381, let-526, let-60, let-607, lhpp-1, lig-4, lin-26, lin-40, lsy-22, M03D4.4, maea-1, magu-2, magu-4, mbk-2, mec-6, mgl-1,
mig-2, miz-1, mps-2, nbet-1, ncx-3, nex-4, nfyb-1, nhj-1, nhr-127, nhr-270, nova-1, nra-3, nsy-4, nuaf-6, pab-2, pax-1, pcbd-1, pct-1, pha-4, pptr-1, pqn-21, prkl-1, pros-1, R02D5.1, R10E11.6,
R148.5, rgs-1, rib-2, rnp-1, sams-4, sdn-1, sec-24.2, sek-3, set-19, set-20, set-33, smp-1, smut-1, sqv-3, srlf-15, swan-2, syd-9, sym-2, T02E9.5, T07A9.15, T10B5.4, T12G3.4, T23F11.4, T28F4.1, tag-120,
tbx-2, tcl-2, tlp-1, tsp-20, ugt-50, unc-62, vab-23, vab-3, W04A8.4, W06A7.4, W06H8.6, wrt-10, Y110A2AL.4, Y119C1B.10, Y22D7AL.6, Y37E11AM.2, Y50E8A.5, Y54E10BL.3, Y54G11A.9, Y69H2.1, Y6D1A.2, Y87G2A.18, ZK484.3, ZK512.1, ZK829.9
